# lateral sprouting involved in lung morphogenesis (GO:0060490)

Organism: Homo sapiens
Source: miEAA, GO Annotations indirect mature

microRNAs (2):
- hsa-miR-615-3p
- hsa-miR-92a-3p
